# WNK3

Organism: Homo sapiens
Source: Harmonizome dataset Kinase Library Serine Threonine Kinome Atlas
Set type: kinase
Association: substrate-kinase associations from high-thorughput phosphoproteomics data
Measurement: protein phosphorylation by PSPA

WNK lysine deficient protein kinase 3. This gene encodes a protein belonging to the 'with no lysine' family of serine-threonine protein kinases. These family members lack the catalytic lysine in subdomain II, and instead have a conserved lysine in subdomain I. This family member functions as a positive regulator of the transcellular Ca2+ transport pathway, and it plays a role in the increase of cell survival in a caspase-3-dependent pathway. Alternative splicing results in multiple transcript variants. [provided by RefSeq, May 2010] (NCBI Entrez Gene Database, 65267)

Genes (100):
UBE2O, NF1, MICALL1, CASP9, RAB18, TOR4A, SACK1H, TERF2IP, BAHD1, PLEKHG3, SRSF2, ZBTB44, TTN, SNX6, CAAP1, PLK1, TRA2A, TRA2B, DNTTIP1, RGL1, PDE3A, PDE3B, MYD88, SHTN1, PIGB,
RNF157, ITPR1, PBRM1, NCAPD3, DDX3X, RPS6, APOBEC3B, SF3B1, ADD1, STK39, FAM13A, SELENON, CCR7, TCF20, P2RY2, ATR, RAB11FIP1, PAK6, FARP2, KCNAB1, KCNAB2, DMXL1, CFTR, RASAL3, PDE4D,
SRBD1, TP53BP1, GRK7, SYNE4, GPR15, SPIRE1, GABRB3, ARHGAP22, RAP1A, JMJD6, FNIP1, KNL1, CNOT12, DUOX1, VPS13D, RAPGEF2, TICRR, KIF16B, CHERP, RASGRP2, PRM2, PRKD1, PRKD2, PRKD3, ARHGEF2,
RHBDF2, NET1, MYO9B, RASIP1, TPPP, MLF2, DENND4C, CAMSAP2, IL2RA, CDK12, CDK13, NKD2, SETD2, TWIST1, LIMK2, KCNH2, UBR5, GSTP1, GEMIN5, RALA, MSANTD4, ANXA2, NLRP2, RBM15B, CDK17
